Set: DDX51
Species: Homo sapiens
Database: Harmonizome dataset Pathway Commons Protein-Protein Interactions
Description: DEAD (Asp-Glu-Ala-Asp) box polypeptide 51.  (NCBI Entrez Gene Database, 317781)
Link: http://www.ncbi.nlm.nih.gov/gene/317781
Set type: interacting protein
Association: protein-protein associations from low-throughput or high-throughput protein-protein interaction data
Measurement: association by data aggregation

Genes (384):
ABCA1, ABCA9, ABCB1, ABLIM3, ABRA, ACACA, ACACB, ACTC1, ADAMTS20, ADD3, ADNP, AGK, AGPAT1, AHNAK, AHNAK2, AIFM2, AJAP1, ALG3, ALPK3, ANLN, AP4B1, ARFGAP1, ARG1, ARHGEF6, ARHGEF7,
ARID4B, ARID5B, ATM, ATP5F1C, ATP5PO, ATP6V1D, BAHCC1, BCLAF1, BICRA, BPTF, BRD10, BRWD1, BUB1, BUD13, C4A, CACNA1G, CALCOCO2, CALD1, CAMK2G, CAVIN3, CBFB, CCM2L, CDC26, CDC42EP1, CDK5RAP2,
CDV3, CENPV, CEP170, CEP55, CFAP91, CFL1, CHAF1B, CILK1, CKAP4, CLEC11A, CLSTN1, CNOT11, CNOT4, CNTN5, CPSF2, CROCC, CSF1, CSMD2, CTBP1, CTNNA1, CTNNB1, CTNND1, CTR9, CTTN, CYBA,
CYP2U1, DACT1, DDX21, DDX24, DDX3X, DDX47, DENND3, DENND6B, DHX58, DIP2B, DIRAS2, DKC1, DNAH8, DNAJB12, DPM1, DTX3L, DUSP15, DYNC1LI1, DYNLRB1, DYRK1B, EHHADH, ELFN1, EP400, EPC1, ERBIN,
ERP44, ETV3, ETV6, EXOSC1, EXOSC9, FAF2, FAM117B, FANCM, FASTKD1, FERMT3, FIP1L1, FLNA, FN1, FOSL2, FOXC2, FRMD6, FRMPD4, FZD10, FZR1, GABRR1, GEMIN5, GFPT1, GPR158, GSK3B, GTF3C2,
GTF3C4, H1-1, H2AC4, H2AZ1, H2BC14, H3-3A, HACD3, HADHB, HCFC2, HIRA, HK1, HNRNPC, HOXA10, HOXB5, HSD17B4, HSP90AA1, HSP90AB1, HSPB1, IGF2BP2, IL16, IL1B, ILF3, IMMT, INSM1, IQSEC1,
ITGAL, JCAD, JUN, JUP, KALRN, KANK2, KARS1, KCNG3, KIAA0319, KIF12, KIF20B, KLF10, KMT2A, LAD1, LARP7, LBX2, LCN12, LGALS1, LGALS7B, LIMA1, LIMS1, LMNA, LMNB1, LMNB2, LOX,
LRP1B, LSR, LUZP1, LYN, LZTS2, MAGEB10, MAGI1, MAP1A, MAP3K1, MAP3K5, MAP3K7, MAP7D1, MARVELD2, MAST4, MATN4, MATR3, MAX, MCF2L2, MCM2, MCM4, MCM6, MCM7, MCTP2, MED12L, MFHAS1,
MIB1, MIDEAS, MIOS, MRGBP, MRPL14, MRTFA, MTRF1, MUC3A, MUC5AC, MYC, MYO18A, MYO1C, MYO1D, NAIP, NAV3, NCOR1, NCOR2, NFIL3, NOMO2, NOP2, NOP56, NPC1L1, NPR1, NPTX2, NRDC,
NUP88, NUP98, OBSCN, OPHN1, OTUD4, PADI2, PALD1, PCBP2, PDHA2, PDLIM4, PDS5B, PFDN2, PGD, PHF20, PHF6, PITX2, PKM, PKP2, PKP3, PLA2G4A, PLEC, PLEKHH1, PLOD2, PML, POLG,
POLR3A, POP4, PPA2, PPAN, PPIP5K2, PPP1R12A, PPP2R3B, PREX2, PRG4, PRKAR1B, PRKCD, PRPF3, PRR11, PRRC2A, PSMA3, PSMC1, PSMD2, PTBP1, QPCTL, RAB11FIP5, RAD50, RAG1, RALGAPA1, RBFA, RBFOX2,
RBM10, RBM14, RBM39, RFX7, RGS7, RIMS2, RNF2, RPL26L1, RPP30, RPRD2, RPS16, RPS2, RPS21, RPS27L, RRM1, RRP1B, RSRC2, RUNX1, RUNX2, SACS, SAMD9L, SBNO2, SDAD1, SDF4, SDHA,
SEC11C, SERPINH1, SETX, SGO2, SH3RF1, SHANK2, SHE, SIPA1L1, SIPA1L3, SIRT7, SLC25A10, SMARCA5, SMC6, SMTN, SMYD4, SNRPD2, SNRPF, SNTB2, SNW1, SNX19, SPATA31H1, SQOR, ST6GAL2, ST6GALNAC6, STT3B,
SUCLG1, SUCLG2, SYNE1, TAF2, TBL2, TDG, TENM2, TERT, TEX2, THRAP3, TMEM131L, TMPRSS11A, TNFRSF18, TNPO1, TNR, TNS2, TPH1, TPP1, TRABD2A, TRAK1, TRAP1, TRPM1, TRRAP, TTC7A, TUBA4A,
TUBB3, TUBB6, TUFM, TXN, UBA1, UBA52, UBC, UBTF, UQCRFS1, USP10, USP36, USP39, USP48, UTP18, WDFY3, WDR43, WIPF1, XKRX, XRN2, XYLT1, YAF2, ZBTB18, ZBTB40, ZC3H18, ZC3H7B,
ZFHX3, ZNF106, ZNF185, ZNF354B, ZNF541, ZNF586, ZNF703, ZNF740, ZZEF1
